# EMX1 (empty spiracles homeobox 1)

Organism: Homo sapiens
Source: DoRothEA, low-confidence levels D and E
Confidence scale: A (highest, curated) to E (lowest, predicted from motifs or co-expression)

Confidence E, positive mode of regulation (435):
ABCC11, ABRA, ABTB3, ACAD8, ACSS2, ADAM28, ADAMTS16, ADCY5, ADPGK, AGAP2, AGAP3, AHCYL2, AIMP1, ALKBH5, ANAPC15, ANKRD11, ANKRD9, APEX2, ARAF, ARHGAP11B, ARHGAP42, ARHGEF7, ARRDC3, ART4, ATL1,
B3GALNT1, BACH2, BAHCC1, BANK1, BCAS1, BLCAP, BRD3, BRIP1, C16orf78, C20orf141, C22orf46P, CABS1, CAPRIN2, CARD14, CASQ1, CASR, CAST, CCDC106, CCDC120, CCDC180, CCDC190, CCNB3, CCPG1, CD226, CD9,
CDK5RAP2, CECR2, CELF2, CENPH, CEP112, CEP162, CEP170, CEP57L1, CEP85L, CEPT1, CER1, CFAP91, CHD7, CHSY1, CKMT1A, CKMT1B, CLCN5, CLEC4D, CNOT6L, CNTRL, COL6A5, COMMD6, CPNE4, CRACDL, CRISP2,
CS, CSNK1A1, CTNNBL1, CTSS, CUL3, CYP2B6, CYP2C19, DAAM2, DDX11, DEAF1, DLC1, DMAC2, DMRTA2, DNAH9, DNAJC16, DNAJC21, DOCK10, DOCK4, DPH1, DRAM2, DSC1, DUSP11, DYNC1I1, ECM2, EDAR,
EGFLAM, EIF2AK4, ELAVL4, ELFN1, ELOA3DP, ELOA3P, ELP1, ELP2, ENDOU, EPG5, EPS8, ERC2, ERICH3, ERVW-1, EVL, FAM107B, FAM167A, FAM177B, FAM209A, FAT2, FBXL16, FBXO30, FBXO45, FBXO7, FGFRL1,
FHL2, FLT1, FMN2, FRG2, FRG2B, FRMD7, FXYD6, FXYD6-FXYD2, FYB2, GALNT16, GAS2L3, GC, GCK, GIPC2, GLRB, GLYAT, GNAS, GOLGA4, GOLM1, GOLT1A, GPBP1L1, GPR143, GPRC5C, GPRC6A, GRAMD1B,
GREB1, GRIA2, GUCY2C, H1-7, HARS2, HCRT, HEG1, HESX1, HIGD2A, HIPK1, HLA-DOB, HROB, IFIH1, IGSF5, IL19, IPCEF1, IQSEC1, IRF5, IRX5, ITFG2, ITPRID2, JAZF1, KATNA1, KATNIP, KCNS1,
KCNT2, KDM4A, KIFC3, KLHL14, KLHL31, KMT2D, KNG1, KPNA6, KRABD5, KRT25, KRT37, KRTAP10-8, KRTAP22-1, KRTAP3-1, KTN1, LAIR1, LAIR2, LASP1NB, LCP1, LDLRAP1, LHFPL2, LHFPL4, LILRA2, LIX1, LMNTD2,
LMO1, LMO3, LOXL1, LZTS2, MACF1, MAK, MAP2K7, MAP4K2, MAP4K5, MAPK10, MCM3AP, MCTP2, MED24, MEIKIN, MEPE, METTL2A, METTL2B, MGST1, MICAL2, MICALL1, MITF, MMS19, MROH7, MRPL18, MRPL38,
MS4A15, MSTN, MTERF3, MUC5B, MYOM3, NADK, NAT2, NDNF, NEDD4L, NEURL1, NHSL3, NOP14, NR3C1, NTNG1, NTRK2, OAZ3, OPA3, OR10X1, OR13A1, OR1J4, OR2M2, OR5M9, OR8H1, OR8H2, OR8H3,
OTUD7A, OTX2, P2RY1, PALMD, PAMR1, PATJ, PCBD1, PCDH18, PCDHB6, PDHB, PFKFB1, PHF14, PHIP, PHLDB2, PIK3C2A, PIN4, PITX1, PIWIL2, PKHD1, PKIB, PLA2G2E, PLEKHG4B, PLET1, PMAIP1, PMCH,
PMEPA1, POLR2A, POLR2B, POU2F1, POU5F1B, PPEF1, PPP2R5A, PPRC1, PRAMEF12, PRKAR1A, PRKCH, PRL, PRODH, PRSS56, PTDSS1, PTPN12, PTPRR, PXMP2, PYDC2, QTRT2, RAB27A, RABGAP1L, RCBTB2, RECK, REEP5,
RIGI, RNF19A, RNF20, RNF43, ROBO2, ROGDI, RPN1, RPS25, RXYLT1, SACK1A, SALL4, SASH1, SAXO5, SCFD1, SCN11A, SCO1, SDAD1, SELL, SELP, SEPTIN6, SERPINA6, SERPINB9, SEZ6L2, SFRP5, SFXN5,
SGCG, SGK1, SGK2, SGPP2, SGSH, SKIC8, SLC1A6, SLC22A1, SLC37A4, SLC39A6, SLC46A3, SLC47A1, SLC7A13, SLF1, SLITRK5, SLU7, SMARCAD1, SMIM20, SMIM7, SMR3A, SMR3B, SORL1, SOWAHA, SOX6, SPAG6,
SPMIP8, SRM, SRSF5, SSX2IP, STK31, STK38L, STK40, SUCO, SULT2B1, SUMO1, SUN5, SYNE2, SYT16, TAAR9, TAF9, TAGLN3, TAP2, TAS2R1, TAS2R7, TAS2R8, TBCK, TCP1, TENM4, TEX13A, TEX13B,
TFCP2L1, TFDP3, TGIF2, THAP7, THPO, THRA, THYN1, TLE4, TMEM165, TMEM184C, TMEM239, TMEM273, TMEM41B, TMPRSS11B, TNFRSF9, TNFSF18, TNS4, TPCN1, TPCN2, TRAM1L1, TRIM58, TRIQK, TRPC1, TRPV6, TWF2,
UBA3, UBAC2, UBR4, UGT1A3, UGT1A4, UGT1A5, URGCP, USP11, UVRAG, VAV3, VSIG8, WDR77, WFDC2, WIPF2, WNT7B, YME1L1, ZC3H13, ZFHX3, ZFP64, ZGRF1, ZIC4, ZMPSTE24, ZNF132, ZNF254, ZNF267,
ZNF571, ZNF599, ZNF619, ZNF638, ZNF652, ZNF672, ZNF853, ZNF865, ZRANB1, ZZEF1
